Organism: Saccharomyces cerevisiae
Source: YeastEnrichr library GO Biological Process 2018
Set type: genes annotated to a Gene Ontology biological process

Genes (68):
BDF1 CDC1 CDC9 CHL1 DOT1 ESA1 HRQ1 HSM3 HTB1 IXR1 MAG1 MCD1 MGT1 MLH1 MLH2 MLH3 MPH1 MUS81 NUP120 NUP133 NUP145 NUP60 PAP2 PCD1 PDS1
PDS5 PRI2 PSY3 RAD17 RAD18 RAD24 RAD26 RAD28 RAD33 RAD34 RAD50 RAD52 RAD53 REC8 RFC1 RFC2 RFC3 RFC4 RFC5 RNH201 SCC2 SFH1 SGS1 SHU1 SHU2
SIT4 SMC1 SMC5 SMC6 SPT10 SSL1 TDP1 TEL1 TFB1 TFB2 TFB3 TFB4 TFB5 TOF1 TPA1 TPP1 UNG1 YNG2

Gene set: RAD14
